# CBC592 (KLHL13)

Organism: Homo sapiens
Source: Harmonizome dataset NURSA Protein Complexes
Set type: protein complex
Association: protein-protein complex associations by identification of protein in complex recovered using IP-MS
Measurement: protein complex by immuno-precipitation followed by mass spectrometry

Genes (116):
ACLY ACTB ACTBL2 ALDOA AP1S1 ARHGEF2 AZGP1 BANP BAX BLOC1S1 C12orf43 CCT3 CD2BP2 CDC42BPB CDC5L CETN3 CIZ1 COPZ1 CSNK2A2 DAZAP1 DDX17 DDX21 DDX46 DDX5 DDX52
DHX9 DIDO1 EEF1A2 EEF1D EIF2S1 FIP1L1 FKBP15 FLNA GCN1 GMPPA GOPC GTF2I H2BC6 HCFC1 HNRNPA1 HNRNPA2B1 HNRNPC HNRNPM HNRNPU HNRNPUL2 HSPA1B HSPA5 HSPA8 HSPA9 HSPD1
IPO9 KIF11 KIF23 KIF4A KIF4B LEO1 LMNA MATR3 MEF2A MKI67 NASP NAT10 NOLC1 NONO NOP56 NPM1 PARP1 PCBP1 POLR1B POLR1C POLR1G POLR2E POLR2H PPP1R10 RACGAP1
RAVER1 RBM10 RBM39 RFC4 RPL11 RPL24 RPLP0 RPS14 RPS16 RPS3 S100A7A SF3B2 SF3B3 SFPQ SIGLEC15 SLTM SMARCC2 SNRPD3 SPTAN1 SPTBN1 SRP14 TAF15 TARDBP TCOF1 TIA1
TIAL1 TJP1 TJP2 TOP1 TOP2A TOX4 TPR TRMT1 TSR1 TUBB TUBB2A TUBB3 TUBB4B ZFP91 ZNF225 ZNF710
